# ZNF747

Organism: Homo sapiens
Source: miEAA, NPInter mature

microRNAs (5):
hsa-miR-1266-5p, hsa-miR-1321, hsa-miR-1538, hsa-miR-181b-3p, hsa-miR-4270
